# HMX3 (H6 family homeobox 3)

Organism: Homo sapiens
Source: ChEA3 tissue library, adipose
Content: genes co-expressed with the factor in samples of this tissue

Co-expressed genes (300):
ENTPD8 CGB3 NTF4 E2F7 C1QL4 IHH RP11-1H8.1 LIF FAM163B AC006499.7 EEF1E1P1 FTLP12 B3GNT3 HPDL RP11-472G23.3 ZIC2 ODAM HMGN2P9 AC006987.5 CERS1 AP000889.1 HAUS1P2 CH17-60O17.1 ARL14 AP003385.2
RP11-350O14.18 RP11-669M2.2 ATP4B OR2W6P PHGR1 POLR3GP1 CBLIF TFF1 TFF2 GKN2 AC092568.1 CCNA1 GKN1 ZNF280A LIPF PGA3 TXNP2 SSX9P FANCD2P2 PSCA AGR2 PGC PRDM13 MTND1P21 PGA4
RP11-408E5.4 FOSL1 RRM2 SMIM45 PDLIM4 RP11-434J24.2 FRG2FP SNX18P27 SPMIP9 RP11-679I18.4 AB019438.66 IGHV3-33-2 SPHK1 GBX2 DUXAP6 RP11-132E11.3 NHLH2 RP11-292K15.2 MCIDAS HSPA5 KRT18P17 BNIP3P7 KATNBL1P3 SNRPD2P2 RP11-510M2.4
GDF1 CT45A9 RPL21P133 SH2D5 AC073135.3 CDC6 OR7H1P RP11-589M2.1 KRT18P58 TEX19 GAPDHP14 SNRPCP20 RP13-177J6.3 RP1-85D24.2 ETV4 PGA5 PLAU FAM8A2P CTC-479C5.11 KRT20 SSU72P1 RP11-811I15.1 GTF2IP6 STK25P1 C1QL1
B3GALNT2P1 NUS1P3 NKX2-4 CT45A8 H4C7 CAB39P1 OSMR UBE2C RPL7L1P7 CTC-507E12.1 FOXL2 TEX15 AC006130.4 CTD-2336O2.2 RP11-655G22.2 RP11-20B24.3 CKAP2L RP11-570J4.1 TM4SF5 SPDL1 RP11-19P22.7 IGHVII-33-1 TAS2R38 RP11-1267H10.4 SHISA8
SMCP AC108938.3 FAM90A16 MYBL2 AC005102.1 KRT8P30 RP11-133N21.12 PHLDA2 CTD-2542C24.9 RP11-51L5.4 SACK1D ATP2B1 SLC39A14 TMEM132A AC005008.3 RAD54L FGF19 VN1R46P AL355480.4 SMC4 IER3 PBK POTEA CENPUP1 TPRX1P1
HYOU1 MEX3A RP11-769N22.2 CDCA5 CLPSL2 ENO1P2 IL6 HOMER2P1 SLC25A24P2 CDC25C NAMPTP3 CBARP KPNA2 NOTUM PHLDA1 AC013467.1 KB-1517D11.2 SERPINA9 SERPINA2 RP11-476I15.6 BUB3P1 SIGLEC28P CES5A CSF3 CTD-2269E23.3
ITGA2 AC103563.4 SLC7A5 RAB11AP1 RP11-719K4.3 RP11-787P24.2 GRAMD4P4 PTTG1 FBLL1 LCE3D MLNR LIMK1 MELK GUCA2A CCNB2 CSH2 TXNP5 NKAIN1 HMMR DNER RP1-85D24.1 NOLC1 CXCL3 CXCL5 HS6ST2
CRYGFP RP11-118N24.2 RPE65 TMEM82 ATP4A RP1-8B22.2 SERPINB4 TPX2 CXCL1 RP11-255A11.4 KIFC1 NOX3 TROAP AC015977.5 NKX1-1 IGHVII-30-1 MFSD2A EFNA2 NUSAP1 RP11-419M24.5 RP11-1112G13.3 RP11-1137G4.4 AC005336.5 MMP1 TP73
CTC-457E21.5 UQCRHP4 MORF4L2P1 FOXM1 RP11-822E23.5 ACTR6P1 CDCA8 GTSE1 CENPM DIRAS3 RELL2 HSPA4 EVA1A RAC1P9 BAGE5 TRIM49B TNFRSF12A CENPIP1 CTC-327F10.1 RP11-816B4.1 HMGA1P7 TOX2 AC006335.2 SMIM24 CAMK1G
RAB15 CXCL1P1 RP11-160N1.8 TYMS VENTXP5 AMMECR1LP1 AC010095.6 RP11-108M11.3 CDCA7 GPR3 RARRES2P10 AURKA KRT8P7 RP11-417D4.1 RP11-534I8.1 CHCHD2P8 RP11-1100L3.4 IL1B CTB-164L20.1 CTD-2302E22.1 C5orf52 RIBC2 NEU2 SLC20A1 ZNF652P1
GCNT1P4 HIGD1AP4 FAM90A9 MED15P1 CEACAMP9 RPSAP44 KIF4A HMGB1P38 FKBP4P2 RP11-268G12.2 OR7E16P HMGN2P11 MMP3 CDC20 MTCO2P3 EREG PGAM1P1 RP4-663N10.3 DTL DLL3 MT1F GPRIN1 RP11-370I10.4 LMNB2 SKA3
